regulation of establishment of blood-brain barrier
Canis lupus familiaris, Gene Ontology annotations

Any process that modulates the rate, frequency or extent of the establishment of the blood-brain barrier, a selectively permeable structural and functional barrier that exists between the capillaries and the brain.

Identifier: GO:0090210
Synonyms: regulation of establishment of BBB
Parent terms: is a regulation of cell development
Regulates: regulates establishment of blood-brain barrier
Aspect: biological process
Evidence codes: IEA electronic annotation

Genes annotated directly (1):
- RECK (reversion inducing cysteine rich protein with kazal motifs): involved in, IEA
